Gene set: transmembrane transport (GO:0055085)
Species: Caenorhabditis elegans
Database: WormEnrichr library GO Biological Process 2018
Set type: genes annotated to a Gene Ontology biological process

Genes (96):
- acr-19 (AcetylCholine Receptor)
- acr-24 (AcetylCholine Receptor)
- lgc-44 (Neur_chan_LBD domain-containing protein)
- mrp-1 (ABC-type glutathione-S-conjugate transporter)
- lgc-58 (Ligand-Gated ion Channel)
- lgc-42 (Ligand-Gated ion Channel)
- pbo-6 (Proton-gated ion channel subunit pbo-6)
- cft-1 (Cystic Fibrosis Transmembrane conductance regulator homolog)
- unc-7 (Innexin;Innexin unc-7)
- lgc-40 (Ligand-Gated ion Channel)
- lgc-38 (Gamma-aminobutyric acid receptor subunit beta)
- lgc-52 (Ligand-gated ion channel 50)
- acr-25 (AcetylCholine Receptor)
- lgc-55 (Ligand-Gated ion Channel)
- acr-18 (AcetylCholine Receptor)
- lev-8 (AcetylCholine Receptor)
- lgc-43 (Neurotransmitter-gated ion-channel ligand-binding domain-containing protein)
- lgc-6 (Neurotransmitter-gated ion-channel ligand-binding domain-containing protein)
- lgc-45 (Ligand-Gated ion Channel)
- lgc-9 (Neurotransmitter-gated ion-channel ligand binding domain protein)
- lgc-31 (Neur_chan_memb domain-containing protein;Neurotransmitter-gated ion-channel transmembrane domain-containing protein)
- lgc-39 (Ligand-Gated ion Channel)
- lgc-7 (Ligand-Gated ion Channel)
- wht-4 (ABC transporter domain-containing protein)
- lgc-48 (Ligand-gated ion channel 50)
- lgc-8 (Ligand-Gated ion Channel)
- lgc-1 (Neur_chan_LBD domain-containing protein)
- acr-20 (AcetylCholine Receptor)
- abcx-1 (ABC transporter family G domain-containing protein)
- unc-49 (Gamma-aminobutyric acid receptor subunit beta;Neur_chan_memb domain-containing protein;Neurotransmitter-gated ion-channel ligand-binding domain-containing protein;Neurotransmitter-gated ion-channel transmembrane domain-containing protein;uncharacterized protein)
- exp-1 (Gamma-aminobutyric acid receptor exp-1)
- mrp-8 (Multidrug resistance-associated protein 1)
- lgc-20 (Neurotransmitter-gated ion-channel ligand-binding domain-containing protein)
- wht-8 (ABC transporter domain-containing protein)
- avr-15 (Ig-like domain-containing protein;Neurotransmitter-gated ion-channel transmembrane domain-containing protein)
- acr-16 (Acetylcholine receptor subunit alpha-type acr-16)
- wht-5 (ABC transporter domain-containing protein)
- pgp-4 (P-GlycoProtein related)
- wht-1 (ABC transporter ATP-binding protein/permease wht-1)
- lgc-34 (Neurotransmitter-gated ion-channel ligand-binding domain-containing protein)
- pbo-5 (Proton-gated ion channel subunit pbo-5)
- wht-3 (ABC transporter ATP-binding protein/permease wht-3;ABC transporter domain-containing protein)
- lgc-4 (Ligand-gated ion channel 4)
- eat-2 (Neuronal acetylcholine receptor subunit eat-2)
- wht-2 (ABC transporter domain-containing protein)
- lgc-50 (Ligand-gated ion channel 50)
- gab-1 (Gamma-aminobutyric acid receptor subunit beta)
- pgp-3 (Multidrug resistance protein pgp-3)
- acr-21 (AcetylCholine Receptor)
- lgc-23 (Acetylcholine receptor-like protein cup-4)
- lgc-21 (Neurotransmitter-gated ion-channel ligand-binding domain-containing protein)
- vha-17 (V-type proton ATPase subunit e)
- acc-1 (Acetylcholine-gated chloride channel subunit acc-1;Ligand-gated ion channel 50)
- acr-15 (Acetylcholine receptor subunit alpha-type acr-15)
- lgc-57 (Glycine receptor subunit beta-type 4)
- unc-63 (Acetylcholine receptor subunit alpha-type unc-63)
- wht-6 (ABC transporter domain-containing protein)
- lgc-36 (Ligand-Gated ion Channel)
- lgc-41 (Ligand-Gated ion Channel)
- lgc-56 (Ligand-Gated ion Channel;Ligand-gated ion channel 50)
- mrp-7 (Multidrug resistance protein mrp-7)
- lgc-29 (Neurotransmitter-gated ion-channel ligand-binding domain-containing protein)
- lgc-30 (Neurotransmitter-gated ion-channel ligand-binding domain-containing protein)
- cup-4 (Acetylcholine receptor-like protein cup-4)
- mrp-2 (ABC-type glutathione-S-conjugate transporter)
- unc-9 (Innexin;Innexin unc-9)
- egl-36 (Potassium voltage-gated channel protein egl-36)
- lgc-26 (Acetylcholine receptor-like protein cup-4)
- lev-1 (Acetylcholine receptor subunit beta-type lev-1)
- lgc-47 (Ligand-gated ion channel 50)
- acc-4 (Acetylcholine-gated ion channel acc-4;Ligand-Gated ion Channel)
- mod-1 (Serotonin-gated chloride channel mod-1)
- abch-1 (ABC transporter domain-containing protein)
- acc-2 (Acetylcholine-gated chloride channel subunit acc-2)
- acc-3 (Acetylcholine-gated chloride channel subunit acc-3)
- avr-14 (Ig-like domain-containing protein;Neurotransmitter-gated ion-channel ligand-binding domain-containing protein)
- mrp-6 (Multidrug resistance-associated protein lethal(2)03659)
- wht-7 (ABC transporter domain-containing protein)
- mrp-4 (Multidrug resistance-associated protein 1)
- lgc-5 (Neurotransmitter-gated ion-channel ligand-binding domain-containing protein)
- acr-17 (AcetylCholine Receptor;Neur_chan_memb domain-containing protein)
- lgc-35 (Gamma-aminobutyric acid receptor subunit beta)
- lgc-37 (Ligand-Gated ion Channel)
- acr-23 (Acetylcholine receptor monepantel-1;Betaine receptor acr-23)
- lgc-24 (Acetylcholine receptor-like protein cup-4)
- lgc-27 (Neurotransmitter-gated ion-channel ligand-binding domain-containing protein)
- lgc-25 (Acetylcholine receptor-like protein cup-4)
- lgc-51 (Ligand-Gated ion Channel)
- lgc-32 (Neurotransmitter-gated ion-channel ligand-binding domain-containing protein)
- mrp-3 (ABC transmembrane type-1 domain-containing protein)
- lgc-28 (Acetylcholine receptor-like protein cup-4)
- lgc-54 (Ligand-Gated ion Channel)
- lgc-49 (Ligand-Gated ion Channel)
- mrp-5 (Multidrug resistance-associated protein 5)
- lgc-46 (putative ligand-gated ion channel 46)
- lgc-53 (Neur_chan_memb domain-containing protein)
